VENTRICULAR TACHYCARDIA, CATECHOLAMINERGIC POLYMORPHIC, 1 (disorder)
Homo sapiens, Enrichr library DisGeNET

Set type: genes associated with a disease
Resource: https://www.disgenet.org

Genes (23):
ANK2, ARVD3, ASPH, CACNA1S, CALM1, CALM2, CALM3, CASQ2, CETN1, FKBP1B, FXN, KCNE1, KCNE2, KCNH2, KCNJ2, KCNQ1, RYR1, RYR2, SCN5A, SDF4, TECRL, TRDN, ZC4H2
